# myotonic dystrophy type 1

Organism: Mus musculus
Source: Alliance of Genome Resources disease annotations
Evidence codes: IEA electronic annotation; TAS traceable author statement

A myotonic disease that is characterized by progressive muscle wasting and weakness affecting the distal skeletal and smooth muscles of lower legs, hands, neck, and face along with myotonia and cataracts and has material basis in the autosomal dominant inheritance of the DMPK gene containing an expansion of a CTG trinucleotide repeat in the non-coding region.

Associated genes (14):
- Acta1 (actin alpha 1, skeletal muscle): implicated via orthology, IEA based on ACTA1 (Hsa)
- Celf1 (CUGBP, Elav-like family member 1): implicated via orthology, IEA based on CELF1 (Hsa)
- Celf3 (CUGBP, Elav-like family member 3): implicated via orthology, IEA based on bru3 (Dme)
- Celf4 (CUGBP, Elav-like family member 4): implicated via orthology, IEA based on bru3 (Dme)
- Celf5 (CUGBP, Elav-like family member 5): implicated via orthology, IEA based on bru3 (Dme)
- Celf6 (CUGBP, Elav-like family member 6): implicated via orthology, IEA based on bru3 (Dme)
- Dmpk (dystrophia myotonica-protein kinase): implicated, TAS (Dmpk<tm1Rdd>) PMID:10021468; TAS (Dmpk<tm1Rdd>) PMID:8673132 | implicated via orthology, IEA based on DMPK (Hsa)
- Ldb3 (LIM domain binding 3): marker via orthology, IEA based on LDB3 (Hsa)
- Mbnl1 (muscleblind like splicing regulator 1): implicated via orthology, IEA based on mbl (Dme)
- Mbnl2 (muscleblind like splicing factor 2): implicated via orthology, IEA based on mbl (Dme)
- Mbnl3 (muscleblind like splicing factor 3): implicated via orthology, IEA based on mbl (Dme)
- Rbfox2 (RNA binding protein, fox-1 homolog (C. elegans) 2): marker via orthology, IEA based on RBFOX2 (Hsa)
- Six4 (sine oculis-related homeobox 4): implicated via orthology, IEA based on unc-39 (Cel)
- Six5 (sine oculis-related homeobox 5): implicated via orthology, IEA based on unc-39 (Cel)

Further genes annotated to more specific terms (2):
- Hmgn2 (high mobility group nucleosomal binding domain 2)
- Pitx2 (paired-like homeodomain transcription factor 2)

Identifier: DOID:11722
Synonyms: congenital myotonic dystrophies; congenital myotonic dystrophy; DM; DM1; dystrophia myotonica; dystrophia myotonica 1
Parent terms: is a myotonic disease; is a Nervous System Heredodegenerative Disorders
Child terms with annotated genes: Axenfeld-Rieger syndrome type 1 (2)
